Organism: Homo sapiens
Source: Orphanet rare diseases and associated genes

Associated genes (1):
- FOXC2 (forkhead box C2): disease-causing germline mutation(s), PMID:12383817 PMID:20301630

Disease: Lymphedema-distichiasis syndrome
A rare autosomal dominant syndromic lymphedema characterized by lower-limb lymphedema and varying degrees of abnormal growth of eyelashes from the orifices of the Meibomian glands (distichiasis), with occasional associated manifestations.
Identifier: ORPHA:33001
Parent terms: is a Rare eyebrow/eyelash disorder; is a Late-onset primary lymphedema without systemic or visceral involvement; is a Syndromic genetic cataract; is a Syndromic cataract
